Organism: Drosophila melanogaster
Source: Gene Ontology annotations
Aspect: molecular function
Evidence codes: IBA biological aspect of ancestor; IEA electronic annotation; ISA sequence alignment

Genes annotated directly (2):
- Ppat-Dpck: enables, IEA; IBA; ISA PMID:18407920
- Dpck: enables, IEA; IBA

GO term: dephospho-CoA kinase activity
Catalysis of the reaction: 3'-dephospho-CoA + ATP = ADP + CoA + 2 H+.
Identifier: GO:0004140
Parent terms: is a kinase activity; is a phosphotransferase activity, alcohol group as acceptor
